regulation of muscle organ development
Bos taurus, Gene Ontology annotations

Any process that modulates the frequency, rate or extent of muscle development.

Identifier: GO:0048634
Parent terms: is a regulation of developmental process
Regulates: regulates muscle organ development
Child terms with annotated genes: regulation of striated muscle tissue development (15); negative regulation of muscle organ development (4); positive regulation of muscle organ development (10); regulation of ureter smooth muscle cell differentiation (1)
Aspect: biological process
Evidence codes: IEA electronic annotation

Genes annotated directly (2):
- NEUROG1 (neurogenin 1): involved in, IEA
- TIFAB (TIFA inhibitor): involved in, IEA

Further genes annotated to more specific terms (16):
- SHH (sonic hedgehog signaling molecule)
- SHOX2 (SHOX homeobox 2)
- DLL1 (delta like canonical Notch ligand 1)
- MYOD1 (myogenic differentiation 1)
- TWIST1 (twist family bHLH transcription factor 1)
- GJA1 (gap junction protein alpha 1)
- MEF2C (myocyte enhancer factor 2C)
- FGF3 (fibroblast growth factor 3)
- TGFB1 (transforming growth factor beta 1)
- SIRT2 (sirtuin 2)
- MYOG (myogenin)
- MYF6 (myogenic factor 6)
- MYF5 (myogenic factor 5)
- ACTN3 (actinin alpha 3)
- JPH2 (junctophilin 2)
- MRTFB (myocardin related transcription factor B)
